# PBK

Organism: Homo sapiens
Source: miEAA, miRTarBase mature

microRNAs (5):
- hsa-miR-216b-3p
- hsa-miR-373-3p
- hsa-miR-216b-5p
- hsa-miR-4699-3p
- hsa-miR-449b-3p
